# magnesium chemotaxis defective

Organism: Caenorhabditis elegans
Source: WormBase phenotype annotations

Animals fail to exhibit the same taxis behavior as control animals in response to magnesium. In C. elegans, this is characterized by the failure to move towards magnesium.

Genes whose perturbation gives this phenotype (6):
- gcy-22 (Receptor-type guanylate cyclase gcy-22): (allele) WBPaper00033467
- gcy-6 (Receptor-type guanylate cyclase gcy-6): (allele) WBPaper00033467
- C32C4.16 (uncharacterized protein): (allele) WBPaper00033467
- che-1 (C2H2-type domain-containing protein;Transcription factor che-1): (allele) WBPaper00033467
- lsy-6 (ncRNA): (allele) WBPaper00033467
- mdss-1 (Recep_L_domain domain-containing protein): (allele) WBPaper00033467

Identifier: WBPhenotype:0001059
Parent terms: is a cation positive chemotaxis defective
